Organism: Rattus norvegicus
Source: Gene Ontology annotations
Aspect: molecular function
Evidence codes: IBA biological aspect of ancestor; IDA direct assay; IEA electronic annotation; ISO sequence orthology; ISS sequence or structural similarity

Genes annotated directly (9):
- Aqp6 (aquaporin 6): enables, IDA PMID:23485707
- Rhag (Rh-associated glycoprotein): enables, IEA; ISS; IBA; ISO
- Aqp8 (aquaporin 8): enables, IDA PMID:15988592; IDA PMID:16624991; IDA PMID:17189259; ISS; 2 more
- Rhbg (Rh family B glycoprotein): enables, IEA; ISS; IBA; ISO
- Rhcg (Rh family, C glycoprotein): enables, IDA PMID:16434569; IEA; ISS; IBA; 1 more
- Slc12a5 (solute carrier family 12 member 5): enables, IDA PMID:15175220; IDA PMID:16420452
- Slc12a2 (solute carrier family 12 member 2): enables, IEA; ISO
- Rhd (Rh blood group, D antigen): enables, IEA; IBA
- Aqp1 (aquaporin 1): enables, ISS; IBA; ISO

GO term: ammonium channel activity
Enables the energy-independent facilitated diffusion of ammonium through a transmembrane aqueous pore or channel.
Identifier: GO:0008519
Parent terms: is a channel activity
